# channel activity

Organism: Pseudomonas aeruginosa PAO1
Source: Gene Ontology annotations
Aspect: molecular function
Evidence codes: IEA electronic annotation

Enables the energy-independent facilitated diffusion of a solute through a transmembrane aqueous pore or channel. Stereospecificity is not exhibited but this transport may be specific for a particular molecular species or class of molecules.

Genes annotated directly (2):
- glpF (glycerol uptake facilitator protein): enables, IEA
- aqpZ (aquaporin Z): enables, IEA

Further genes annotated to more specific terms (64):
PA1190, PA1408, opdK, PA2291, PA4652, atpA, PA3468, atpD, PA4179, atpF, opdO, PA4383, PA3404, PA4589, cupB3, PA4974, PA1288, atpG, cupC3, PA1697, opdC, PA1875, aprF, PA5251, atpB,
oprF, PA2204, oprE, PA2213, PA4099, mscL, PA5022, oprB, PA0240, cmpX, opdH, PA2604, atpC, opdT, oprD, cupA3, PA2420, PA4137, atpH, amtB, trkA, PA1764, PA3588, PA1974, opdB,
atpE, fliI, PA3038, PA5121, PA2760, PA1496, PA1025, PA5076, PA3039, opdP, PA4925, PA0328, PA0189, PA4394

Identifier: GO:0015267
Synonyms: channel/pore class transporter activity; nonselective channel activity
Parent terms: is a passive transmembrane transporter activity
Child terms with annotated genes: monoatomic ion channel activity (26); ammonium channel activity (2); water channel activity (1); glycerol channel activity (1); wide pore channel activity (36); gated channel activity (12)
